Cocaine Abuse
Homo sapiens, DisGeNET, all sources

UMLS: C0009171
Class: Mental or Behavioral Dysfunction

Score 0.3 or more (128):
DRD2 SLC6A3 CARTPT DRD3 HTR1B BCHE ADRA1A GRK3 BDNF CNR1 ESR2 FOSB GRM5 HCRT HTR2C NR4A2 PITX3 PLP1 PRL SLC6A4 SNCA RECK SIGMAR1 ANKK1 RHOA
CALM1 CALM2 CAMK4 CAMK2A CAMK2B RUNX2 CCKBR SCARB1 CES1 CHRM5 CHRNA4 COMT CREB1 CRH CRHBP CRHR1 CRHR2 DECR1 DNAH8 DRD1 EGR1 FDFT1 FGF2 FOS GABBR1
GABRA2 GABRG2 GAD1 GAD2 GDNF GRIA1 GRIA2 GRIN1 NR3C1 HCRTR1 HTR1A HTR2A ILK JUND SMAD1 SMAD3 SMAD5 MECP2 NGF NPY NPY2R NRGN NTRK2 OPRK1 OPRM1
PDYN POMC MAPK1 MAPK3 SLC1A2 SMARCA4 TACR3 TYK2 CES2 RPS6KA5 HOMER2 HOMER1 HDAC4 HDAC5 GPHN EHMT2 ARC APOL2 GPSM1 AGO2 KLHL5 GHRL PRMT6 TENM3 SMURF1
LRRC7 SYT13 GCC1 ICE2 MANEA SRCIN1 COL21A1 ATP9B CCSER1 MIR130A MIR136 MIR137 MIR138-1 MIR154 MIR186 MIR212 MIR181A1 MIR148B MIR324 MIR337 MIR376C MIR369 MIR380 MIR384 MIR488
NPS MIR665 MIR301B

Score below 0.1, mostly text-mined (16):
- ACTB (actin beta)
- CDC25B (cell division cycle 25B)
- DBH (dopamine beta-hydroxylase)
- ESR1 (estrogen receptor 1)
- FKBP5 (FKBP prolyl isomerase 5)
- PRKAA1 (protein kinase AMP-activated catalytic subunit alpha 1)
- PRKAA2 (protein kinase AMP-activated catalytic subunit alpha 2)
- PRKAB1 (protein kinase AMP-activated non-catalytic subunit beta 1)
- SGCG (sarcoglycan gamma)
- WEE1 (WEE1 G2 checkpoint kinase)
- INTS8 (integrator complex subunit 8)
- LRRK2 (leucine rich repeat kinase 2)
- GPBAR1 (G protein-coupled bile acid receptor 1)
- SLC17A8 (solute carrier family 17 member 8)
- MIR30C1 (microRNA 30c-1)
- MIR30C2 (microRNA 30c-2)
